Organism: Homo sapiens
Source: Harmonizome dataset HMDB Metabolites of Enzymes
Set type: metabolite
Association: protein-metabolite associations by manual literature curation
Measurement: association by literature curation

Genes (34):
- APOA1 (apolipoprotein A1)
- APOA4 (apolipoprotein A4)
- APOA5 (apolipoprotein A5)
- APOB (apolipoprotein B)
- APOC3 (apolipoprotein C3)
- APOE (apolipoprotein E)
- CD36 (CD36 molecule (CD36 blood group))
- CEL (carboxyl ester lipase)
- CES1 (carboxylesterase 1)
- CETP (cholesteryl ester transfer protein)
- CPT1A (carnitine palmitoyltransferase 1A)
- CPT1B (carnitine palmitoyltransferase 1B)
- CPT2 (carnitine palmitoyltransferase 2)
- DGAT1 (diacylglycerol O-acyltransferase 1)
- DGAT2 (diacylglycerol O-acyltransferase 2)
- LIPA (lipase A, lysosomal acid type)
- LIPC (lipase C, hepatic type)
- LIPE (lipase E, hormone sensitive type)
- LIPF (lipase F, gastric type)
- LIPG (lipase G, endothelial type)
- LPL (lipoprotein lipase)
- MGLL (monoglyceride lipase)
- MOGAT1 (monoacylglycerol O-acyltransferase 1)
- MOGAT2 (monoacylglycerol O-acyltransferase 2)
- MOGAT3 (monoacylglycerol O-acyltransferase 3)
- MTTP (microsomal triglyceride transfer protein)
- P4HB (prolyl 4-hydroxylase subunit beta)
- PLB1 (phospholipase B1)
- PNLIP (pancreatic lipase)
- PNLIPRP1 (pancreatic lipase related protein 1)
- PNLIPRP2 (pancreatic lipase related protein 2 (gene/pseudogene))
- PNPLA3 (patatin like domain 3, 1-acylglycerol-3-phosphate O-acyltransferase)
- PNPLA4 (patatin like domain 4, phospholipase and triacylglycerol lipase)
- SLC27A1 (solute carrier family 27 member 1)

Gene set: TG(22:0/22:2(13Z,16Z)/24:1(15Z))
Link: http://www.hmdb.ca/metabolites/HMDB46765
